# Positive Regulation of Protein Polyubiquitination (GO:1902916)

Organism: Homo sapiens
Source: Enrichr library GO Biological Process 2026
Set type: genes annotated to a Gene Ontology biological process
Resource: http://www.geneontology.org/

Genes (15):
- BIRC2 (baculoviral IAP repeat containing 2)
- DDX3X (DEAD-box helicase 3 X-linked)
- GABARAP (GABA type A receptor-associated protein)
- HAMP (hepcidin antimicrobial peptide)
- IP6K2 (inositol hexakisphosphate kinase 2)
- MARCHF7 (membrane associated ring-CH-type finger 7)
- NOD2 (nucleotide binding oligomerization domain containing 2)
- PRKN (parkin RBR E3 ubiquitin protein ligase)
- PTPN22 (protein tyrosine phosphatase non-receptor type 22)
- RIPK2 (receptor interacting serine/threonine kinase 2)
- SPSB4 (splA/ryanodine receptor domain and SOCS box containing 4)
- UBE2N (ubiquitin conjugating enzyme E2 N)
- UBE2V1 (ubiquitin conjugating enzyme E2 V1)
- UBE2V2 (ubiquitin conjugating enzyme E2 V2)
- XIAP (X-linked inhibitor of apoptosis)
